# negative regulation of leukocyte apoptotic process

Organism: Bos taurus
Source: Gene Ontology annotations
Aspect: biological process
Evidence codes: IEA electronic annotation

Any process that stops, prevents, or reduces the frequency, rate or extent of leukocyte apoptotic process.

Genes annotated directly (2):
- HCLS1 (hematopoietic cell-specific Lyn substrate 1): involved in, IEA
- MERTK (MER proto-oncogene, tyrosine kinase): involved in, IEA

Further genes annotated to more specific terms (11):
NOC2L, AURKB, PTCRA, ARG2, CD74, BMP4, CCL5, ST3GAL1, FADD, PIP, IRS2

Identifier: GO:2000107
Parent terms: is a negative regulation of apoptotic process; is a regulation of leukocyte apoptotic process
Regulates: negatively regulates leukocyte apoptotic process
Child terms with annotated genes: negative regulation of lymphocyte apoptotic process (11); negative regulation of macrophage apoptotic process (1)
